Organism: Mus musculus
Source: DoRothEA
Confidence scale: A (highest, curated) to E (lowest, predicted from motifs or co-expression)

Confidence C, positive mode of regulation (11):
Cemip2, Osbpl8, Fmn1, Il1r1, Usp32, Vav3, Tet3, Fndc3b, Arid5b, Serinc5, Iqgap1

Transcription factor: Zfp217 (zinc finger protein 217)
